JAK3
Homo sapiens, Harmonizome dataset Kinase Library Tyrosine Kinome Atlas

Janus kinase 3. The protein encoded by this gene is a member of the Janus kinase (JAK) family of tyrosine kinases involved in cytokine receptor-mediated intracellular signal transduction. It is predominantly expressed in immune cells and transduces a signal in response to its activation via tyrosine phosphorylation by interleukin receptors. Mutations in this gene are associated with autosomal SCID (severe combined immunodeficiency disease). [provided by RefSeq, Jul 2008] (NCBI Entrez Gene Database, 3718)

Set type: kinase
Association: substrate-kinase associations from high-thorughput and low-thoroughput phosphoproteomics data
Measurement: protein expression by mass spectrometry

Genes (100):
SEC14L3, SEC14L2, THADA, PM20D2, USP31, TIGIT, SH2D1B, LRBA, PPP2CA, ARHGAP30, TRPC6, IRS4, DLG3, CBFB, SPP2, KCTD12, MAK, TLK1, LURAP1L, NAALADL2, ARHGEF40, PTPRA, PSMB4, PDS5B, MND1,
ATXN1, MCC, EIF1B, CHRNB1, EIF1, CLDN1, GTF2F2, MELK, DLG2, RCN2, TGOLN2, HYAL2, ALOX5, NDUFB10, PDCD5, TLK2, KCNN1, CEP43, MRPS27, WWC1, CASQ2, CHAF1B, PRDX1, PTPN7, NDUFB7,
SHROOM1, N4BP3, KCNJ4, ERBB3, PRUNE2, FGFR2, PWP2, STK4, PDE8A, SLC4A2, DDIAS, RAC1, RPS29, PPP2R5E, NDUFS6, PA2G4, CDKL5, SPRY4, PTPRE, EML4, MUC16, MTDH, ABCC2, TRIOBP, IL7R,
MGST2, NDC80, CEP170B, NIPSNAP1, TFIP11, SLITRK6, RUSC2, SH2D3C, PSMA8, LST1, EPM2AIP1, SOCS6, CEP68, CNOT9, SCN1B, MAPK1, MARVELD3, SRSF10, TRIP11, SRP14, TRPV2, PI4K2A, TRAF3IP2, MYH7B, TMC5
